MYOC (Homo sapiens): relations recorded in MSigDB transcription factor motif sets

MYOC has its expression controlled by MAFG; NFE2L1; ZIC1; ZIC3.